# central nervous system (part 3 of 4)

Organism: Danio rerio
Source: Alliance of Genome Resources curated wild-type expression
Aspect: zebrafish anatomy
Further genes annotated only to more specific terms: 5321

The brain and spinal cord.

Genes expressed here, continued:
- insig1: (Hatching:Long-pec, RNA in situ); (Segmentation:14-19 somites, RNA in situ); 1 more
- sb:cb571: (Segmentation:20-25 somites, RNA in situ); (Segmentation:14-19 somites, RNA in situ); 1 more
- dla (deltaA): (Pharyngula:Prim-5, RNA in situ) PMID:16487754; (Pharyngula:Prim-5, RNA in situ) PMID:23328254; 12 more
- gdf6a: (Pharyngula:Prim-5, RNA in situ); (Segmentation:20-25 somites, RNA in situ); 2 more
- arl13a: (Pharyngula:Prim-5, RNA in situ) PMID:30009987; (Larval:Protruding-mouth, RNA in situ) PMID:30009987; 3 more
- pde7a: (Pharyngula:Prim-15, RNA in situ); (Hatching:Long-pec, RNA in situ); 2 more
- pcsk5b: (Pharyngula:Prim-25, RNA in situ) PMID:20882679; (Pharyngula:Prim-5, RNA in situ) PMID:20882679; 1 more
- anp32b: (Pharyngula:Prim-5, RNA in situ); (Segmentation:20-25 somites, RNA in situ); 1 more
- rab11bb: (Pharyngula:Prim-5, RNA in situ)
- st8sia2: (Pharyngula:High-pec, RNA in situ); (Pharyngula:Prim-15, RNA in situ); 5 more
- kmt2e: (Pharyngula:Prim-5, RNA in situ) PMID:18231586; (Segmentation:20-25 somites, RNA in situ) PMID:18231586
- im:7136505: (Hatching:Long-pec, RNA in situ); (Pharyngula:Prim-5, RNA in situ); 6 more
- galnt17: (Pharyngula:Prim-5, RNA in situ) PMID:25026003
- fxyd6: (Larval:Protruding-mouth, RNA in situ) PMID:17530925
- mtr: (Pharyngula:Prim-25, RNA in situ); (Pharyngula:Prim-15, RNA in situ)
- elmo1: (Pharyngula:High-pec, RNA in situ); (Segmentation:26+ somites, RNA in situ); 6 more
- calb2a: (Larval:Day 5, RNA in situ)
- elf3: (Pharyngula:Prim-5, RNA in situ) PMID:36383615
- ncs1a: (Hatching:Long-pec, RNA in situ); (Pharyngula:High-pec, RNA in situ)
- wu:fq33d10: (Pharyngula:Prim-25, RNA in situ)
- map3k12: (Pharyngula:Prim-5, RNA in situ); (Pharyngula:Prim-25, RNA in situ); 5 more
- nkx2.2a (NK2 homeobox 2a): (Pharyngula:Prim-5, RNA in situ) PMID:17307034; (Pharyngula:Prim-5, RNA in situ) PMID:11566855; 1 more
- tmem254: (Pharyngula:Prim-5, RNA in situ); (Pharyngula:High-pec, RNA in situ); 5 more
- cyfip2: (Pharyngula:Prim-5, RNA in situ) PMID:20537992; (Segmentation:14-19 somites, RNA in situ) PMID:20537992
- slc6a6b (solute carrier family 6 member 6b): (Segmentation:20-25 somites, RNA in situ) PMID:18407297
- bdnf: (Larval:Day 4, RNA in situ) PMID:24588510; (Larval:Protruding-mouth, RNA in situ) PMID:24588510
- sb:cb338: (Segmentation:26+ somites, RNA in situ); (Hatching:Long-pec, RNA in situ); 6 more
- sb:eu287: (Segmentation:20-25 somites, RNA in situ); (Pharyngula:Prim-5, RNA in situ); 5 more
- wu:fc19g03 (wu:fc19g03): (Larval:Day 5, RNA in situ); (Pharyngula:Prim-25, RNA in situ); 2 more
- tjap1: (Pharyngula:High-pec, RNA in situ); (Hatching:Long-pec, RNA in situ)
- irx4a: (Segmentation:20-25 somites, RNA in situ) PMID:16217788
- mki67: (Pharyngula:Prim-5, RNA in situ); (Segmentation:26+ somites, RNA in situ); 3 more
- fyna (FYN proto-oncogene, Src family tyrosine kinase a): (Hatching:Long-pec, RNA in situ); (Segmentation:26+ somites, RNA in situ); 5 more
- trim71: (Pharyngula:Prim-5, RNA in situ) PMID:24516585
- cntn1a: (Larval:Day 5, RNA in situ) PMID:17425960
- irx3b: (Segmentation:14-19 somites, RNA in situ) PMID:25078510
- hmgb2b: (Hatching:Long-pec, RNA in situ) PMID:20804857
- mcc: (Segmentation:14-19 somites, RNA in situ) PMID:25183869; (Pharyngula:Prim-5, RNA in situ) PMID:25183869
- ccnf: (Hatching:Long-pec, RNA in situ); (Hatching:Long-pec, RNA in situ) PMID:28444311; 2 more
- impa2: (Pharyngula:Prim-15, RNA in situ); (Pharyngula:Prim-25, RNA in situ)
- ascl1a: (Pharyngula:Prim-15, RNA in situ) PMID:19946145; (Segmentation:10-13 somites, RNA in situ) PMID:17912356; 1 more
- acat2: (Pharyngula:Prim-5, RNA in situ); (Segmentation:26+ somites, RNA in situ); 1 more
- hoxb5a: (Segmentation:10-13 somites, RNA in situ) PMID:9799433
- dlc: (Pharyngula:Prim-15, RNA in situ); (Pharyngula:Prim-25, RNA in situ); 2 more
- fsta: (Pharyngula:Prim-5, RNA in situ); (Pharyngula:Prim-5, RNA in situ) PMID:18055165; 7 more
- lypd6: (Pharyngula:Prim-25, RNA in situ); (Hatching:Long-pec, RNA in situ); 2 more
- slit1a: (Hatching:Long-pec, RNA in situ) PMID:17267551
- ryk: (Segmentation:20-25 somites, RNA in situ) PMID:20660632; (Segmentation:10-13 somites, RNA in situ) PMID:20660632
- zeb2b: (Larval:Day 4, RNA in situ) PMID:18351671; (Larval:Protruding-mouth, RNA in situ) PMID:18351671; 1 more
- smarcal1: (Segmentation:14-19 somites, RNA in situ) PMID:20036229; (Pharyngula:Prim-5, RNA in situ) PMID:20036229
- caska: (Hatching:Long-pec, RNA in situ); (Pharyngula:High-pec, RNA in situ)
- flot2a (flotillin 2a): (Hatching:Long-pec, RNA in situ); (Pharyngula:High-pec, RNA in situ); 3 more
- prkacab: (Pharyngula:Prim-25, RNA in situ); (Pharyngula:Prim-15, RNA in situ); 6 more
- txnrd3: (Segmentation:20-25 somites, RNA in situ); (Segmentation:26+ somites, RNA in situ); 1 more
- btg3: (Pharyngula:Prim-5, RNA in situ); (Segmentation:26+ somites, RNA in situ); 2 more
- bap1: (Pharyngula:Prim-5, RNA in situ) PMID:32848183
- eef1a1l1: (Pharyngula:Prim-25, RNA in situ)
- preb: (Pharyngula:High-pec, RNA in situ); (Hatching:Long-pec, RNA in situ)
- zgc:77375: (Hatching:Long-pec, RNA in situ); (Pharyngula:High-pec, RNA in situ); 6 more
- nfixa: (Segmentation:10-13 somites, RNA in situ) PMID:23482488
- cadm1b: (Pharyngula:Prim-5, RNA in situ) PMID:18095341
- hmgn3: (Segmentation:14-19 somites, RNA in situ)
- lhx2b: (Segmentation:10-13 somites, RNA in situ) PMID:21471212
- tfr1a: (Larval:Day 4, immunohistochemistry) PMID:40653029
- im:7157997: (Segmentation:20-25 somites, RNA in situ); (Segmentation:26+ somites, RNA in situ); 5 more
- arhgef1: (Pharyngula:Prim-25, RNA in situ); (Pharyngula:Prim-15, RNA in situ)
- obscnb: (Hatching:Long-pec, immunohistochemistry) PMID:16779859
- pou3f2b: (Pharyngula:High-pec, RNA in situ); (Segmentation:5-9 somites, RNA in situ) PMID:9016656; 6 more
- brip1: (Segmentation:14-19 somites, RNA in situ) PMID:19101574; (Pharyngula:Prim-5, RNA in situ) PMID:19101574
- mir196a-2: (Pharyngula:Prim-5, RNA in situ) PMID:21288128
- lysmd3: (Larval:Protruding-mouth, RNA in situ) PMID:23567754; (Larval:Day 5, RNA in situ) PMID:23567754; 2 more
- pcmtd1: (Segmentation:26+ somites, RNA in situ); (Segmentation:20-25 somites, RNA in situ); 5 more
- mien1: (Pharyngula:High-pec, RNA in situ); (Hatching:Long-pec, RNA in situ)
- s1pr1: (Hatching:Long-pec, RNA in situ) PMID:22951644; (Pharyngula:Prim-15, RNA in situ) PMID:22951644
- brd8b (bromodomain containing 8b): (Pharyngula:Prim-15, RNA in situ); (Segmentation:26+ somites, RNA in situ); 6 more
- shtn1: (Larval:Protruding-mouth, RNA in situ) PMID:32406957; (Pharyngula:Prim-25, RNA in situ) PMID:32406957; 3 more
- pik3r3b: (Pharyngula:High-pec, RNA in situ); (Hatching:Long-pec, RNA in situ)
- tuba1c: (Pharyngula:Prim-25, RNA in situ); (Pharyngula:Prim-5, RNA in situ); 1 more
- calm1b: (Pharyngula:High-pec, RNA in situ); (Segmentation:14-19 somites, RNA in situ); 1 more
- sb:cb25: (Pharyngula:Prim-15, RNA in situ); (Segmentation:20-25 somites, RNA in situ); 3 more
- inaa: (Larval:Days 7-13, immunohistochemistry) PMID:30387501; (Larval:Days 14-20, immunohistochemistry) PMID:30387501; 4 more
- chst2b: (Segmentation:20-25 somites, RNA in situ); (Segmentation:14-19 somites, RNA in situ)
- pola1: (Pharyngula:Prim-25, RNA in situ); (Pharyngula:Prim-15, RNA in situ); 3 more
- gars1: (Pharyngula:Prim-5, RNA in situ) PMID:27008886
- per2: (Larval:Protruding-mouth, RNA in situ) PMID:12799078; (Larval:Day 4, RNA in situ) PMID:12799078; 3 more
- gpc5a: (Segmentation:1-4 somites, RNA in situ) PMID:24244720
- rps6kc1: (Pharyngula:High-pec, RNA in situ); (Hatching:Long-pec, RNA in situ); 5 more
- homeza: (Hatching:Long-pec, RNA in situ); (Segmentation:20-25 somites, RNA in situ); 5 more
- notch1a: (Segmentation:5-9 somites, RNA in situ) PMID:16701985; (Segmentation:10-13 somites, RNA in situ) PMID:16701985; 1 more
- pbxip1b: (Hatching:Long-pec, RNA in situ); (Pharyngula:Prim-25, RNA in situ); 2 more
- id3: (Hatching:Long-pec, RNA in situ); (Pharyngula:High-pec, RNA in situ)
- pald1a: (Pharyngula:Prim-5, RNA in situ); (Segmentation:26+ somites, RNA in situ); 3 more
- cacna1aa: (Pharyngula:Prim-25, RNA in situ); (Pharyngula:Prim-15, RNA in situ); 6 more
- rab2a: (Pharyngula:Prim-25, RNA in situ); (Pharyngula:Prim-5, RNA in situ); 5 more
- vegfaa: (Larval:Day 4, RNA in situ) PMID:17698971
- prim1: (Segmentation:26+ somites, RNA in situ); (Pharyngula:Prim-5, RNA in situ); 1 more
- ypel1: (Pharyngula:Prim-25, RNA in situ); (Pharyngula:Prim-15, RNA in situ)
- tmtc4: (Pharyngula:Prim-25, RNA in situ); (Segmentation:26+ somites, RNA in situ); 6 more
- zeb2a: (Pharyngula:High-pec, RNA in situ); (Segmentation:20-25 somites, RNA in situ); 9 more
- rwdd3: (Segmentation:26+ somites, RNA in situ); (Hatching:Long-pec, RNA in situ); 6 more
- lrrtm4l2: (Pharyngula:Prim-5, RNA in situ) PMID:20935258
- prdx2: (Segmentation:26+ somites, RNA in situ); (Pharyngula:Prim-15, RNA in situ); 5 more
- alg9: (Pharyngula:Prim-5, RNA in situ); (Pharyngula:Prim-25, RNA in situ); 5 more
- rab11fip4a: (Segmentation:26+ somites, RNA in situ); (Pharyngula:High-pec, RNA in situ); 6 more
- abraa: (Pharyngula:Prim-5, RNA in situ) PMID:22815879; (Hatching:Long-pec, RNA in situ) PMID:22815879
- tmem163a: (Pharyngula:Prim-5, RNA in situ) PMID:35455965
- hoxb1a: (Gastrula:Bud, RNA in situ) PMID:9425135; (Segmentation:10-13 somites, RNA in situ) PMID:9799433
- slc2a1a: (Pharyngula:Prim-5, RNA in situ) PMID:16543226
- cldnj: (Segmentation:14-19 somites, RNA in situ) PMID:15925497
- mcmbp: (Segmentation:26+ somites, RNA in situ); (Segmentation:20-25 somites, RNA in situ); 2 more
- tac1: (Hatching:Long-pec, RNA in situ) PMID:23528978; (Pharyngula:Prim-15, RNA in situ) PMID:23528978; 2 more
- dnmt1: (Segmentation:26+ somites, RNA in situ); (Pharyngula:Prim-5, RNA in situ); 4 more
- gnb2: (Hatching:Long-pec, RNA in situ); (Pharyngula:Prim-5, RNA in situ); 5 more
- psat1: (Pharyngula:Prim-25, RNA in situ); (Segmentation:20-25 somites, RNA in situ); 6 more
- ca16b: (Hatching:Long-pec, RNA in situ); (Pharyngula:Prim-25, RNA in situ); 1 more
- sdc2: (Hatching:Long-pec, RNA in situ); (Pharyngula:High-pec, RNA in situ)
- pcdh18b: (Larval:Protruding-mouth, RNA in situ) PMID:18415941; (Pharyngula:High-pec, RNA in situ) PMID:18415941; 3 more
- celf2: (Hatching:Long-pec, RNA in situ); (Pharyngula:High-pec, RNA in situ)
- adam23a: (Hatching:Long-pec, RNA in situ); (Larval:Protruding-mouth, RNA in situ); 2 more
- ptbp2b: (Pharyngula:Prim-5, RNA in situ); (Segmentation:26+ somites, RNA in situ); 6 more
- vat1: (Larval:Day 5, RNA in situ); (Pharyngula:Prim-5, RNA in situ); 6 more
- dlg3: (Pharyngula:High-pec, RNA in situ); (Pharyngula:Prim-25, RNA in situ); 5 more
- sox3 (SRY-box transcription factor 3): (Pharyngula:Prim-5, immunohistochemistry) PMID:18572157; (Pharyngula:Prim-5, RNA in situ) PMID:16408288; 21 more
- hoxb8b: (Segmentation:10-13 somites, RNA in situ) PMID:13679919
- ddit4: (Pharyngula:Prim-5, RNA in situ); (Segmentation:26+ somites, RNA in situ); 2 more
- jpt2: (Pharyngula:Prim-15, RNA in situ); (Pharyngula:Prim-25, RNA in situ)
- tle3a: (Pharyngula:Prim-15, RNA in situ); (Hatching:Long-pec, RNA in situ); 2 more
- otx2a: (Segmentation:20-25 somites, RNA in situ) PMID:23139843
- zfpm2b: (Segmentation:20-25 somites, RNA in situ) PMID:19504456
- tjp1a: (Pharyngula:High-pec, RNA in situ); (Hatching:Long-pec, RNA in situ)
- spag1a: (Segmentation:20-25 somites, RNA in situ); (Pharyngula:Prim-5, RNA in situ); 3 more
- ppp1r14ba: (Segmentation:20-25 somites, RNA in situ); (Segmentation:26+ somites, RNA in situ); 5 more
- pgm1 (phosphoglucomutase 1): (Larval:Day 5, RNA in situ); (Hatching:Long-pec, RNA in situ); 6 more
- prkcba (protein kinase C, beta a): (Larval:Day 5, RNA in situ); (Hatching:Long-pec, RNA in situ); 1 more
- neurog1: (Segmentation:10-13 somites, RNA in situ) PMID:17912356; (Gastrula:Bud, RNA in situ) PMID:23902762; 23 more
- sall1a: (Hatching:Long-pec, RNA in situ); (Pharyngula:High-pec, RNA in situ)
- zgc:65894: (Segmentation:20-25 somites, RNA in situ); (Hatching:Long-pec, RNA in situ); 6 more
- wdr36: (Segmentation:14-19 somites, RNA in situ) PMID:18469340
- slbp: (Segmentation:14-19 somites, RNA in situ) PMID:30695021; (Pharyngula:Prim-5, RNA in situ) PMID:25106852
- lnx1: (Pharyngula:Prim-5, RNA in situ) PMID:30833887; (Segmentation:14-19 somites, RNA in situ) PMID:30833887
- cap2: (Hatching:Long-pec, immunohistochemistry) PMID:23022774
- lhx1a: (Segmentation:14-19 somites, RNA in situ) PMID:9264264
- ip6k2b: (Pharyngula:High-pec, RNA in situ); (Pharyngula:Prim-25, RNA in situ); 5 more
- wls: (Segmentation:14-19 somites, RNA in situ)
- kif5c: (Larval:Day 4, RNA in situ) PMID:23684767; (Hatching:Long-pec, RNA in situ) PMID:23684767
- rfc2: (Pharyngula:Prim-25, RNA in situ); (Segmentation:14-19 somites, RNA in situ); 4 more
- dhfr: (Segmentation:14-19 somites, RNA in situ); (Segmentation:20-25 somites, RNA in situ); 2 more
- eaf1: (Hatching:Long-pec, RNA in situ) PMID:19380582
- zic1: (Pharyngula:Prim-25, RNA in situ); (Segmentation:20-25 somites, RNA in situ); 6 more
- ccne1: (Segmentation:26+ somites, RNA in situ); (Segmentation:14-19 somites, RNA in situ); 4 more
- rfx2: (Pharyngula:Prim-5, RNA in situ); (Segmentation:14-19 somites, RNA in situ); 6 more
- si:ch211-197n1.2 (si:ch211-197n1.2): (Segmentation:14-19 somites, RNA in situ)
- lrrc4.1: (Segmentation:14-19 somites, RNA in situ); (Pharyngula:High-pec, RNA in situ); 2 more
- jag1a: (Segmentation:20-25 somites, RNA in situ); (Pharyngula:Prim-5, RNA in situ); 5 more
- sv2bb: (Hatching:Long-pec, RNA in situ); (Pharyngula:Prim-25, RNA in situ); 1 more
- trim8b: (Pharyngula:Prim-15, RNA in situ) PMID:23118857
- copg2: (Segmentation:26+ somites, RNA in situ); (Pharyngula:Prim-5, RNA in situ); 1 more
- pou3f3b: (Pharyngula:Prim-25, RNA in situ) PMID:32958671; (Hatching:Long-pec, RNA in situ) PMID:32958671
- vps28: (Pharyngula:Prim-5, RNA in situ) PMID:35330682; (Pharyngula:Prim-25, RNA in situ) PMID:35330682
- pacsin1a: (Pharyngula:Prim-5, RNA in situ); (Segmentation:20-25 somites, RNA in situ); 3 more
- odad2: (Segmentation:14-19 somites, RNA in situ)
- stum: (Pharyngula:Prim-5, RNA in situ); (Segmentation:20-25 somites, RNA in situ)
- casp3a: (Hatching:Long-pec, RNA in situ); (Pharyngula:Prim-15, RNA in situ); 5 more
- fancl: (Segmentation:14-19 somites, RNA in situ) PMID:19101574
- aspnat: (Pharyngula:Prim-15, RNA in situ); (Pharyngula:Prim-25, RNA in situ); 6 more
- nr0b1: (Pharyngula:Prim-5, RNA in situ) PMID:16840536
- elovl6: (Hatching:Long-pec, RNA in situ); (Pharyngula:High-pec, RNA in situ)
- fgfr3 (fibroblast growth factor receptor 3): (Segmentation:10-13 somites, RNA in situ) PMID:32641982
- wu:fc24e06: (Segmentation:14-19 somites, RNA in situ); (Segmentation:20-25 somites, RNA in situ); 1 more
- ago3a: (Hatching:Long-pec, RNA in situ); (Pharyngula:High-pec, RNA in situ)
- shcbp1: (Pharyngula:Prim-25, RNA in situ); (Hatching:Long-pec, RNA in situ); 2 more
- mtmr1a: (Pharyngula:High-pec, RNA in situ); (Pharyngula:Prim-5, RNA in situ); 5 more
- tnfsf10l: (Segmentation:14-19 somites, RNA in situ)
- ica1: (Pharyngula:Prim-25, RNA in situ); (Pharyngula:High-pec, RNA in situ); 5 more
- fzd10: (Segmentation:20-25 somites, RNA in situ); (Pharyngula:Prim-15, RNA in situ); 7 more
- scn1lab (sodium channel, voltage-gated, type I like, alpha b): (Larval:Protruding-mouth, RNA in situ) PMID:24002024; (Larval:Day 5, RNA in situ) PMID:24002024
- fabp3: (Hatching:Long-pec, RNA in situ); (Pharyngula:High-pec, RNA in situ); 6 more
- mmp2: (Segmentation:20-25 somites, RNA in situ) PMID:11909536
- stap2a: (Pharyngula:High-pec, RNA in situ); (Pharyngula:Prim-15, RNA in situ); 2 more
- si:dkey-42i9.4: (Pharyngula:Prim-5, RNA in situ); (Segmentation:20-25 somites, RNA in situ); 3 more
- gpc6b: (Pharyngula:Prim-5, RNA in situ) PMID:24244720; (Segmentation:20-25 somites, RNA in situ) PMID:24244720
- coasy: (Segmentation:20-25 somites, RNA in situ) PMID:27892483
- kif15: (Pharyngula:Prim-25, RNA in situ) PMID:25250533; (Pharyngula:Prim-5, RNA in situ) PMID:25250533; 3 more
- rfc4: (Segmentation:14-19 somites, RNA in situ)
- wnk1b: (Pharyngula:Prim-5, RNA in situ) PMID:25171174; (Pharyngula:Prim-15, RNA in situ) PMID:25171174; 1 more
- ube2m: (Pharyngula:Prim-5, RNA in situ)
- ptgr2: (Hatching:Long-pec, RNA in situ); (Pharyngula:Prim-15, RNA in situ); 6 more
- hsp90aa1.2: (Segmentation:14-19 somites, RNA in situ)
- fscn1a: (Segmentation:10-13 somites, RNA in situ) PMID:25607881; (Hatching:Long-pec, RNA in situ); 6 more
- pmm2 (phosphomannomutase 2): (Pharyngula:High-pec, RNA in situ); (Hatching:Long-pec, RNA in situ)
- rybpa: (Pharyngula:Prim-25, RNA in situ); (Pharyngula:High-pec, RNA in situ); 2 more
- slc12a7b: (Pharyngula:Prim-25, RNA in situ); (Pharyngula:Prim-15, RNA in situ); 2 more
- mkxa: (Pharyngula:Prim-5, RNA in situ) PMID:20014404
- slc2a3a: (Larval:Protruding-mouth, RNA in situ) PMID:19458281
- hmgb1b: (Segmentation:14-19 somites, RNA in situ); (Hatching:Long-pec, RNA in situ) PMID:20804857; 3 more
- schip1: (Pharyngula:Prim-25, RNA in situ); (Pharyngula:Prim-15, RNA in situ)
- mir196a-1: (Pharyngula:Prim-5, RNA in situ) PMID:21288128
- slit3: (Hatching:Long-pec, RNA in situ) PMID:17267551; (Hatching:Long-pec, RNA in situ) PMID:23226307
- pappa2: (Segmentation:14-19 somites, RNA in situ) PMID:25236600
- zgc:101715: (Hatching:Long-pec, RNA in situ) PMID:33425903; (Larval:Protruding-mouth, RNA in situ) PMID:33425903; 1 more
- atp6v1f: (Pharyngula:Prim-15, RNA in situ); (Pharyngula:High-pec, RNA in situ); 2 more
- ptch1: (Pharyngula:Prim-25, RNA in situ); (Segmentation:20-25 somites, RNA in situ); 5 more
- mcoln1a: (Pharyngula:Prim-5, RNA in situ) PMID:23585356
- zfp36l1a: (Pharyngula:Prim-15, RNA in situ); (Pharyngula:Prim-5, RNA in situ); 5 more
- map1aa: (Hatching:Long-pec, RNA in situ); (Pharyngula:High-pec, RNA in situ)
- ncapd2: (Pharyngula:High-pec, RNA in situ); (Pharyngula:Prim-25, RNA in situ); 2 more
- hsd17b10: (Pharyngula:Prim-5, RNA in situ)
- tbata: (Hatching:Long-pec, RNA in situ) PMID:28274275; (Larval:Day 4, RNA in situ) PMID:28274275; 2 more
- osbpl2b (oxysterol binding protein-like 2b): (Pharyngula:Prim-25, RNA in situ); (Pharyngula:Prim-15, RNA in situ); 5 more
- rab1bb: (Segmentation:26+ somites, RNA in situ); (Segmentation:20-25 somites, RNA in situ); 1 more
- ppm1g: (Segmentation:14-19 somites, RNA in situ) PMID:23723158; (Segmentation:14-19 somites, RNA in situ); 1 more
- abca1a: (Hatching:Long-pec, RNA in situ); (Pharyngula:Prim-5, RNA in situ); 5 more
- sb:cb215: (Pharyngula:High-pec, RNA in situ); (Segmentation:20-25 somites, RNA in situ); 5 more
- pomgnt2 (protein O-linked mannose N-acetylglucosaminyltransferase 2 (beta 1,4-)): (Pharyngula:Prim-25, RNA in situ); (Pharyngula:Prim-15, RNA in situ); 1 more
- cadm1a: (Pharyngula:Prim-5, RNA in situ) PMID:18095341
- fancb: (Pharyngula:Prim-5, RNA in situ) PMID:19101574; (Segmentation:14-19 somites, RNA in situ) PMID:19101574
- naa80: (Pharyngula:Prim-5, RNA in situ) PMID:39384430
- gas2l3: (Segmentation:14-19 somites, RNA in situ); (Pharyngula:Prim-25, RNA in situ); 7 more
- st6gal2a: (Segmentation:1-4 somites, RNA in situ) PMID:20855889
- uqcrq: (Hatching:Long-pec, RNA in situ); (Segmentation:20-25 somites, RNA in situ); 5 more
- stxbp1a (syntaxin binding protein 1a): (Larval:Protruding-mouth, RNA in situ) PMID:26963117; (Pharyngula:High-pec, RNA in situ); 3 more
- mcoln1b: (Hatching:Long-pec, RNA in situ) PMID:23585356; (Pharyngula:Prim-5, RNA in situ) PMID:23585356; 1 more
- kcnq5a: (Larval:Day 4, RNA in situ) PMID:21692188; (Larval:Days 7-13, RNA in situ) PMID:21692188; 1 more
- sesn1: (Segmentation:14-19 somites, RNA in situ)
- slc44a2: (Pharyngula:High-pec, RNA in situ); (Pharyngula:Prim-25, RNA in situ); 5 more
- smc2: (Segmentation:26+ somites, RNA in situ); (Segmentation:20-25 somites, RNA in situ); 1 more
- pth2: (Pharyngula:Prim-5, RNA in situ) PMID:21880859; (Pharyngula:Prim-25, RNA in situ) PMID:21880859
- khdrbs1b: (Segmentation:14-19 somites, RNA in situ); (Pharyngula:Prim-25, RNA in situ); 4 more
- foxa: (Pharyngula:Prim-5, RNA in situ) PMID:28887318
- ahi1 (Abelson helper integration site 1): (Hatching:Long-pec, RNA in situ) PMID:28118669; (Larval:Day 5, RNA in situ) PMID:28118669
- sh3bgrl: (Segmentation:14-19 somites, RNA in situ) PMID:27233781; (Pharyngula:Prim-5, RNA in situ) PMID:27233781
- wu:fq19e02: (Pharyngula:Prim-25, RNA in situ); (Hatching:Long-pec, RNA in situ)
- notch3: (Hatching:Long-pec, RNA in situ) PMID:23720232
- birc5a: (Pharyngula:Prim-5, RNA in situ) PMID:21546908
- cdt1: (Segmentation:26+ somites, RNA in situ) PMID:19307597; (Segmentation:14-19 somites, RNA in situ) PMID:19307597
- prr12a (proline rich 12a): (Pharyngula:Prim-5, RNA in situ) PMID:38674426; (Segmentation:10-13 somites, RNA in situ) PMID:38674426
- foxb1a: (Pharyngula:Prim-15, RNA in situ); (Hatching:Long-pec, RNA in situ); 6 more
- c7b: (Pharyngula:High-pec, RNA in situ); (Hatching:Long-pec, RNA in situ)
- stmn2b: (Pharyngula:Prim-25, RNA in situ); (Pharyngula:High-pec, RNA in situ); 3 more
- orc6: (Hatching:Long-pec, RNA in situ); (Pharyngula:High-pec, RNA in situ); 6 more
- im:7160636: (Pharyngula:Prim-25, RNA in situ); (Hatching:Long-pec, RNA in situ); 5 more
- klf7b: (Segmentation:26+ somites, RNA in situ); (Pharyngula:Prim-5, RNA in situ); 1 more
- pax3a: (Segmentation:14-19 somites, RNA in situ); (Pharyngula:Prim-25, RNA in situ); 7 more
- kif1b: (Segmentation:14-19 somites, RNA in situ) PMID:31541015; (Hatching:Long-pec, RNA in situ) PMID:31541015; 1 more
- zgc:109889: (Pharyngula:Prim-5, RNA in situ); (Segmentation:20-25 somites, RNA in situ); 5 more
- pcdh10b: (Pharyngula:Prim-25, RNA in situ); (Hatching:Long-pec, RNA in situ); 2 more
- lrig1 (leucine-rich repeats and immunoglobulin-like domains 1): (Pharyngula:High-pec, RNA in situ); (Pharyngula:Prim-15, RNA in situ); 5 more
- gnao1a: (Larval:Day 5, RNA in situ); (Pharyngula:Prim-5, RNA in situ)
- heyl: (Pharyngula:Prim-5, RNA in situ); (Segmentation:20-25 somites, RNA in situ); 6 more
- setd2: (Segmentation:20-25 somites, RNA in situ) PMID:18231586; (Pharyngula:Prim-5, RNA in situ) PMID:18231586
- ckbb: (Segmentation:20-25 somites, RNA in situ); (Pharyngula:High-pec, RNA in situ); 5 more
- traf4a: (Pharyngula:Prim-5, RNA in situ); (Pharyngula:Prim-25, RNA in situ); 3 more
- cdc25b: (Pharyngula:Prim-25, RNA in situ); (Segmentation:20-25 somites, RNA in situ); 3 more
- pik3cd: (Pharyngula:High-pec, RNA in situ); (Hatching:Long-pec, RNA in situ)
- agpat3: (Larval:Day 5, RNA in situ)
- ptprn2l: (Pharyngula:High-pec, RNA in situ); (Hatching:Long-pec, RNA in situ)
- ndufa10: (Pharyngula:High-pec, RNA in situ); (Hatching:Long-pec, RNA in situ)
- slc2a10: (Larval:Protruding-mouth, RNA in situ) PMID:19458281
- dhx33: (Larval:Protruding-mouth, RNA in situ) PMID:27601587; (Pharyngula:Prim-5, RNA in situ) PMID:27601587; 1 more
- slc3a2a (solute carrier family 3 member 2a): (Pharyngula:Prim-5, RNA in situ); (Segmentation:20-25 somites, RNA in situ); 1 more
- drd2b: (Pharyngula:Prim-5, RNA in situ) PMID:15188433; (Larval:Day 5, RNA in situ) PMID:15188433
- setb: (Hatching:Long-pec, RNA in situ); (Pharyngula:Prim-25, RNA in situ)
- hoxb1b: (Segmentation:10-13 somites, RNA in situ) PMID:17976051; (Segmentation:20-25 somites, RNA in situ) PMID:17976051; 3 more
- rassf8b: (Segmentation:26+ somites, RNA in situ); (Segmentation:14-19 somites, RNA in situ); 2 more
- ssb: (Segmentation:20-25 somites, RNA in situ)
- lrrtm2: (Pharyngula:Prim-5, RNA in situ) PMID:20935258
- ascl1b: (Pharyngula:High-pec, RNA in situ); (Pharyngula:Prim-15, RNA in situ) PMID:19946145; 2 more
- wfs1b: (Hatching:Long-pec, RNA in situ) PMID:36527091; (Hatching:Long-pec, RNA in situ) PMID:35325133; 2 more
- chst12b.1: (Larval:Protruding-mouth, RNA in situ) PMID:25793894; (Pharyngula:Prim-25, RNA in situ) PMID:25793894; 2 more
- cmasa: (Larval:Protruding-mouth, RNA in situ) PMID:22351762; (Segmentation:14-19 somites, RNA in situ) PMID:22351762; 2 more
- si:dkey-239d21.1: (Pharyngula:Prim-5, RNA in situ); (Segmentation:20-25 somites, RNA in situ); 3 more
- notum1a: (Pharyngula:Prim-5, RNA in situ) PMID:22669824; (Larval:Protruding-mouth, RNA in situ) PMID:28837622
- scrt1b: (Pharyngula:Prim-25, RNA in situ) PMID:21448584; (Pharyngula:Prim-5, RNA in situ) PMID:21448584
- mxi1: (Pharyngula:Prim-5, RNA in situ); (Pharyngula:Prim-15, RNA in situ); 3 more
- sort1a: (Pharyngula:Prim-15, RNA in situ); (Pharyngula:Prim-25, RNA in situ); 5 more
- obscna: (Hatching:Long-pec, immunohistochemistry) PMID:16779859
- rgs7a: (Segmentation:20-25 somites, RNA in situ); (Pharyngula:Prim-15, RNA in situ); 3 more
- cry3a: (Pharyngula:Prim-5, RNA in situ) PMID:32848183
- cxadr: (Pharyngula:Prim-5, RNA in situ); (Hatching:Long-pec, RNA in situ); 6 more
- thoc1: (Pharyngula:Prim-5, RNA in situ) PMID:32848183
- arhgef2a: (Segmentation:14-19 somites, RNA in situ)
- insm1a: (Hatching:Long-pec, RNA in situ) PMID:16487754
- max: (Pharyngula:Prim-5, RNA in situ) PMID:22522081
- myt1la: (Hatching:Long-pec, RNA in situ) PMID:28859103
- hoxb5b: (Larval:Day 4, RNA in situ) PMID:32745624
- atad5a: (Segmentation:20-25 somites, RNA in situ); (Segmentation:26+ somites, RNA in situ); 4 more
- mboat1: (Pharyngula:Prim-5, RNA in situ)
- acer1: (Segmentation:14-19 somites, RNA in situ)
- gpia (glucose-6-phosphate isomerase a): (Larval:Day 5, RNA in situ)
- arl13b: (Larval:Protruding-mouth, RNA in situ) PMID:30009987; (Larval:Day 5, RNA in situ) PMID:30009987; 4 more
- iqsec3a: (Pharyngula:High-pec, RNA in situ); (Segmentation:20-25 somites, RNA in situ); 5 more
- lhfpl2b: (Pharyngula:Prim-25, RNA in situ); (Segmentation:26+ somites, RNA in situ); 5 more
- nhsa: (Segmentation:10-13 somites, RNA in situ) PMID:21693519; (Pharyngula:Prim-5, RNA in situ) PMID:21693519
- slc2a2: (Larval:Protruding-mouth, RNA in situ) PMID:19458281
- cadm2b: (Pharyngula:Prim-5, RNA in situ) PMID:18095341
- fzd9a (frizzled class receptor 9a): (Pharyngula:Prim-15, RNA in situ) PMID:23349976
- plppr1: (Pharyngula:High-pec, RNA in situ); (Pharyngula:Prim-5, RNA in situ); 3 more
- wipi1: (Pharyngula:High-pec, RNA in situ); (Segmentation:26+ somites, RNA in situ); 5 more
- slit1b: (Hatching:Long-pec, RNA in situ) PMID:17267551
- lysmd1: (Pharyngula:Prim-5, RNA in situ) PMID:23567754; (Hatching:Long-pec, RNA in situ) PMID:23567754; 2 more
- im:7149055: (Pharyngula:High-pec, RNA in situ); (Pharyngula:Prim-15, RNA in situ); 5 more
- slc7a6os: (Segmentation:26+ somites, RNA in situ) PMID:25803583; (Pharyngula:Prim-5, RNA in situ) PMID:25803583; 1 more
- ttll10: (Pharyngula:Prim-15, RNA in situ); (Pharyngula:Prim-25, RNA in situ)
- fgfr1b: (Segmentation:20-25 somites, RNA in situ); (Pharyngula:Prim-5, RNA in situ) PMID:23850987; 5 more
- atp6v1ab: (Pharyngula:High-pec, RNA in situ); (Hatching:Long-pec, RNA in situ)
- wu:fc51d09: (Pharyngula:Prim-5, RNA in situ)
- celsr2: (Pharyngula:Prim-15, RNA in situ) PMID:35213071
- trappc6b: (Pharyngula:Prim-5, RNA in situ) PMID:28626029
- cadm4: (Pharyngula:Prim-5, RNA in situ) PMID:18095341

Identifier: ZFA:0000012
Synonyms: cns
Parent terms: is a anatomical entity; is a nervous system
Child terms with annotated genes: brain (6084); floor plate (320); spinal cord (1548); ventricular system (553); neuromere (527); grey matter (3); white matter (212); brainstem (940); neuraxis flexure (1); roof plate (26)
